Organism: Xenopus tropicalis
Source: Gene Ontology annotations
Aspect: molecular function
Evidence codes: IBA biological aspect of ancestor; IEA electronic annotation

Genes annotated directly (4):
- mindy1 (MINDY lysine 48 deubiquitinase 1): enables, IEA
- mindy2 (to MINDY lysine 48 deubiquitinase 2): enables, IEA
- ubxn1 (UBX domain protein 1): enables, IBA
- rnf31 (ring finger protein 31): enables, IBA

GO term: K48-linked polyubiquitin modification-dependent protein binding
Binding to a protein upon poly-ubiquitination formed by linkages between lysine residues at position 48 in the target protein.
Identifier: GO:0036435
Parent terms: is a polyubiquitin modification-dependent protein binding
